Organism: Homo sapiens
Source: DGIdb

Targets (7):
- ABCC8 (ATP binding cassette subfamily C member 8): blocker; ChEMBL
- EHMT2 (euchromatic histone lysine methyltransferase 2): DTC
- G6PD (glucose-6-phosphate dehydrogenase): FDA, PharmGKB
- KCNJ1 (potassium inwardly rectifying channel subfamily J member 1): TEND, TdgClinicalTrial
- KCNJ10 (potassium inwardly rectifying channel subfamily J member 10): TTD
- KCNJ11 (potassium inwardly rectifying channel subfamily J member 11): blocker; ChEMBL
- KDM4A (lysine demethylase 4A): DTC

Compound: TOLAZAMIDE
